Gene set: ARHGAP4
Species: Homo sapiens
Database: Harmonizome dataset Pathway Commons Protein-Protein Interactions
Description: Rho GTPase activating protein 4. This gene encodes a member of the rhoGAP family of proteins which play a role in the regulation of small GTP-binding proteins belonging to the RAS superfamily. The protein encoded by the orthologous gene in rat is localized to the Golgi complex and can redistribute to microtubules. The rat protein stimulates the activity of some Rho GTPases in vitro. Genomic deletions of this gene and a neighboring gene have been found in patients with nephrogenic diabetes insipidus. Multiple transcript variants encoding different isoforms have been found for this gene. [provided by RefSeq, Sep 2009] (NCBI Entrez Gene Database, 393)
Link: http://www.ncbi.nlm.nih.gov/gene/393
Set type: interacting protein
Association: protein-protein associations from low-throughput or high-throughput protein-protein interaction data
Measurement: association by data aggregation

Genes (381):
AARS1, ABCD1, ACLY, ACOT8, ACTG1, ACTG2, ACTN1, ACTN2, ACTN3, ACTN4, ADK, AFG3L2, AGPAT5, AHCY, AIMP1, ALAD, ALDH18A1, ALDH1L2, ALDH2, AP1B1, AP2B1, AP3B1, APEH, ARHGEF2, ARHGEF7,
ATAD1, ATAD3A, ATAD3C, ATG7, ATL3, ATP1A1, ATP1A2, ATP1A3, ATP1A4, ATP2A1, ATP2A2, ATP2A3, ATP2B1, ATP2B2, ATP2B3, ATP2B4, ATP4A, ATP5F1B, ATP6V1A, ATP6V1B2, ATP6V1H, ATXN10, BABAM2, BAG6, BUB3,
BZW2, CAMK2D, CAND1, CANX, CAP1, CAPN2, CAPZA1, CARD9, CARS1, CAT, CCT2, CCT3, CCT5, CCT6A, CCT7, CCT8, CDC37, CDC42, CHI3L1, CKAP4, CLGN, CLTC, CNOT10, CNOT11, CNOT3,
COLGALT1, COPA, COPB1, COPB2, COPE, COPG1, COPG2, CORO7, CPSF6, CPT1A, CSDE1, CSE1L, CSTF3, CTPS1, CTPS2, CUL4A, CUL4B, CYFIP1, CYFIP2, CYRIA, CYRIB, DARS1, DCTN2, DDB1, DDOST,
DHCR24, DHCR7, DHX15, DHX9, DLST, DNAJA1, DNAJA2, DNAJC9, DNM1, DNM1L, DNM2, DNM3, DOCK8, DPYSL2, DYNC1I2, DYNC1LI2, EEF1D, EEF1G, EEF2, EFTUD2, EIF3B, EIF3D, EIF3F, EIF3H, EIF4A1,
EIF4A2, EIF4G1, EIF4G3, ELMO2, ERGIC3, ERLIN1, ERLIN2, ESYT1, ESYT2, EXOC5, FAF2, FAR1, FASLG, FASN, FDFT1, FKBP8, FMNL1, GALK1, GARS1, GART, GFPT1, GFPT2, GMPS, GNA12, GNA13,
GNAI2, GNAI3, GNAL, GNAO1, GNAS, GNAT3, GRK2, GRK3, HADHA, HADHB, HARS1, HAT1, HEATR3, HNRNPD, HNRNPH1, HNRNPM, HNRNPR, HSP90AA1, HSP90AA2P, HSP90AA4P, HSP90AB1, HSP90AB2P, HSP90AB4P, HSP90B1, HSPA9,
HSPD1, IARS1, IDH1, IDH2, IKBIP, IKBKB, IKBKG, ILKAP, IMMT, IMPDH2, IPO5, IPO7, IPO8, IPO9, ITGB2, KARS1, KCTD12, KHSRP, KIF5A, KIF5B, KIF5C, KLC1, KPNB1, KTN1, LANCL1,
LARS1, LCP1, LMAN2, LPCAT1, LPCAT2, LRPPRC, LRRC8C, M6PR, MAP3K1, MAPK1, MARS1, MCM2, MCM4, MCM6, MOGS, MSH2, MTA2, MYH9, MYO1E, MYO1F, NCAPG, NCKAP1L, NCSTN, NDUFS1, NEK9,
NIBAN1, NOMO1, NONO, NRAS, NRDC, NSD2, NSF, NUCLEOLIN, OGDH, OGDHL, OLA1, OPLAH, OTULINL, PABPC1, PABPC3, PABPC4, PAICS, PCBP1, PCBP2, PDCD6IP, PDHA1, PDHB, PDIA6, PFKL, PFKP,
PHGDH, PLAA, PLIN3, PLOD1, PLS1, PLS3, POLD1, PPA2, PPP1CA, PPP1CB, PPP1CC, PPP2CB, PPP2R2A, PPT1, PRKACA, PRKACB, PRKAG1, PRKCD, PRKDC, PRMT1, PRMT5, PRR4, PSMC3, PSMC4, PSMC5,
PSMC6, PSMD1, PSMD11, PSMD12, PSMD13, PSMD14, PSMD2, PSMD3, PSMD6, PSMD7, PTK2B, QARS, RAC1, RAC2, RAC3, RARS1, RBBP4, RHOA, RHOB, RHOBTB1, RHOBTB2, RHOC, RHOD, RHOF, RHOG,
RHOH, RHOJ, RHOQ, RHOT1, RHOT2, RHOU, RHOV, RNH1, RNPEP, RPLP0, RPS6KA1, RPS6KA2, RPS6KA3, RRM1, SART3, SCAMP3, SCCPDH, SCFD2, SCYL1, SDHA, SEC23B, SEC63, SERPINB8, SERPINH1, SF3A1,
SFXN3, SH3BP1, SLC1A5, SLC25A12, SLC25A13, SLC25A24, SLC3A2, SLC7A5, SMARCB1, SQOR, SRPRA, STAT3, STXBP2, SUN2, SURF4, SYNCRIP, TARS1, TECR, TIMM50, TMPO, TNPO1, TNPO2, TPP1, TRAP1, TRIM28,
TRIP13, TUBAL3, TUBB1, TUBB3, TUBB4A, TUBB8, TUFM, UBA1, UBA7, UBC, UBE3C, UQCRC2, USP15, VARS1, VAV1, VAV2, VAV3, VCP, VDAC2, VPS35, WASHC5, WDR77, XPO1, XPO4, XPO7,
XPOT, XRCC4, XRCC5, XRCC6, ZMPSTE24, ZWILCH
